microRNA set: sperm flagellum (GO:0036126)
Species: Mus musculus
Database: miEAA, GO Annotations indirect mature

microRNAs (71):
mmu-let-7b-5p, mmu-miR-1187, mmu-miR-1194, mmu-miR-1195, mmu-miR-1199-5p, mmu-miR-124-3p, mmu-miR-129-5p, mmu-miR-136-5p, mmu-miR-146a-5p, mmu-miR-148a-3p, mmu-miR-17-5p, mmu-miR-190a-5p, mmu-miR-1946b, mmu-miR-19b-3p, mmu-miR-24-3p, mmu-miR-297b-3p, mmu-miR-301b-3p, mmu-miR-3062-5p, mmu-miR-3065-5p, mmu-miR-3089-5p, mmu-miR-30a-5p, mmu-miR-324-3p, mmu-miR-329-3p, mmu-miR-335-5p, mmu-miR-340-5p,
mmu-miR-342-3p, mmu-miR-3471, mmu-miR-34b-5p, mmu-miR-3572-3p, mmu-miR-362-3p, mmu-miR-362-5p, mmu-miR-3971, mmu-miR-425-5p, mmu-miR-452-5p, mmu-miR-466a-3p, mmu-miR-466a-5p, mmu-miR-466d-3p, mmu-miR-466d-5p, mmu-miR-466e-3p, mmu-miR-466e-5p, mmu-miR-466f-3p, mmu-miR-466h-5p, mmu-miR-466i-3p, mmu-miR-466i-5p, mmu-miR-466j, mmu-miR-466k, mmu-miR-466l-5p, mmu-miR-466m-5p, mmu-miR-466n-3p, mmu-miR-466n-5p,
mmu-miR-466p-5p, mmu-miR-466q, mmu-miR-467f, mmu-miR-467g, mmu-miR-532-5p, mmu-miR-539-5p, mmu-miR-541-5p, mmu-miR-665-3p, mmu-miR-669c-3p, mmu-miR-669f-3p, mmu-miR-669m-3p, mmu-miR-669m-5p, mmu-miR-677-5p, mmu-miR-6955-3p, mmu-miR-706, mmu-miR-741-3p, mmu-miR-760-5p, mmu-miR-7b-5p, mmu-miR-8111, mmu-miR-879-3p, mmu-miR-9-5p
